# USF1

Organism: Homo sapiens
Source: Harmonizome dataset JASPAR Predicted Human Transcription Factor Targets 2025
Set type: transcription factor
Association: target gene-transcription factor associations predicted using known transcription factor binding site motifs
Measurement: association by computational motif search

upstream transcription factor 1. This gene encodes a member of the basic helix-loop-helix leucine zipper family, and can function as a cellular transcription factor. The encoded protein can activate transcription through pyrimidine-rich initiator (Inr) elements and E-box motifs. This gene has been linked to familial combined hyperlipidemia (FCHL). Alternative splicing of this gene results in multiple transcript variants. A related pseudogene has been defined on chromosome 21. [provided by RefSeq, Feb 2013] (NCBI Entrez Gene Database, 7391)

Genes (1730):
TESMIN, IL9R, ZNF429, NAPSA, GET4, FAM25G, SGCA, PRSS38, ASPHD2, PRR20E, CUTA, ACOD1, GDNF, ECHS1, GOLGA6L2, CTSL, LGALS3, CCDC182, LAMP1, OPN1MW3, CSTB, MX1, PPY, SLC25A13, TANK,
P2RY2, NR1I3, PRSS58, ZNF263, MS4A5, CHID1, HSFX1, VAMP7, TNFRSF10C, TINAGL1, SLC38A1, IL21R, BFSP2, CCM2, MTFR2, PRAMEF26, SETD4, IL3RA, NOSTRIN, TMEM92, KRTAP2-2, XKR9, RNASEK, PLEKHG4, SLC25A31,
CCL18, GALNS, MRPL43, KCNMB3, CLCN7, TACC2, SCYGR7, LRFN4, OR51E2, OR51C1, ATAD1, LMTK2, KLF18, PLEKHO2, PIP4P1, MRPS2, HIF1AN, CD81, BPY2B, BPY2, RNASE7, RNF138, CIBAR1, NANOS1, SYNM,
TMEM108, UNC13D, ZNF479, RETREG1, HOOK1, HELT, SLC48A1, ZBTB34, SMIM9, CAPN11, GRM1, RNASE3, SLC4A1, BEST2, RPEL1, DHX35, H4C15, GOLGA6L7, LENG1, DDX18, TAB3, ZIK1, IDH3B, TCAP, H1-8,
KRTAP9-3, SPMIP10, GTF3A, OARD1, TTLL10, BATF2, PNMA5, CCDC22, MMACHC, HCN2, POTEF, ZBTB35, C2CD4A, LONRF1, MAP4K2, TEC, SLC6A20, CYGB, LPAR5, RBMY1D, FRMD8, ARHGEF38, ZNF260, HSPB2, RPH3A,
MAN2A1, HTN1, GCH1, NAP1L5, UMOD, CDK9, ZNF683, ZBTB7B, CDY1, CDY2A, SLC19A1, THOC3, PTP4A3, CADPS, TEDC2, MS4A10, GIPR, MZB1, KIF25, FFAR2, IQCK, TCN1, SOAT2, NACA, MOGAT1,
H1-7, CA6, TBC1D3I, OR10H3, SEC14L2, ANKRD39, ANKRD23, PROC, SLC39A13-AS1, LACTB2, BAX, MTHFR, CLCN6, DVL2, WWP2, IGF2R, TAF6L, ILF3, MRPL37, KRTAP4-9, LOC100996750, BPIFB6, H2AB2, ATP6V0D1, SCYGR3,
NAGPA, GPRC6A, HEXA, TFR2, ACSM2A, DAZAP2, ATP6V1G1, SPATC1L, GPR15LG, CPAMD8, DAPK2, SLC7A4, SYNE4, SCYGR4, SWAP70, ZNF778, SLC46A2, OR2A12, DDHD2, SLC26A11, KRTAP12-4, PIP4K2C, TLR4, DEFA1, FAM90A1,
GIT2, USP48, GNS, TBC1D30, PPM1H, CD63, BLOC1S3, ATG3, ABL1, EGFL7, KLRG1, FADS2, FRMPD2, KIR2DL4, MT1G, ENTHD1, OR13C4, SLC9C2, GM2A, RAB17, LRRC58, MTMR9, SH2D1A, GNPDA1, SMCR8,
VHLL, RHOD, LTF, PEX3, LIMS1, DMBT1, TIGD7, ZNF75A, PRKAG1, RNASEL, ZC3H18, ZRSR2, LZTS1, VPS11, RNASEH2A, UGT1A1, OR10V1, PSG8, POLR2H, LOC102724652, H2BC4, PLD6, LIMS3, KDM6A, LTBP4,
TUBGCP3, GLYR1, VAC14, KRTAP10-10, MYOZ2, C1QTNF9B, CEACAM21, ISOC2, VAMP3, MLYCD, MTHFD2L, BATF, SLC51B, NDUFAF1, TMEM8B, STIP1, S100A9, SPATA45, MGAT5B, SPPL2C, AVL9, SNX2, COQ8A, TMEM165, SLC38A3,
SIRT2, NPAS4, APOC3, TUBA4A, DNAJC18, BPIFB2, MASP2, CREBRF, TGFBI, HNRNPH2, NECAP2, TTR, GPHRA, BCL2L13, XAGE1A, MUC5AC, GEMIN5, SGF29, LYG2, CD96, PDE4B, NPIPB11, NPIPB12, SH2D1B, ADGRB2,
AMN1, ZNF416, CCL23, ZNF582, DHRS7B, ABCC2, ZNF624, DHDDS, ARSA, TSPAN16, CA4, KLHL42, HHATL, HSD17B4, CD3D, SLC25A19, MEFV, PLIN5, NEUROD2, RNF8, GTPBP6, MAPRE2, PLXNB3, USP17L30, USP17L28,
USP17L22, USP17L23, USP17L20, USP17L5, USP17L29, USP17L26, USP17L27, USP17L24, USP17L25, USP17L15, USP17L13, TPSD1, STX3, ACAD9, HLA-DQA1, PNPLA4, ATG9B, SCGB1C2, SPTBN1, HSPB8, TRUB2, DIP2B, FAAP100, PCNX4, SLC4A3,
FAM114A2, MFAP3, EVL, CLCN5, CD70, SMIM3, RPL15, GAGE12B, MIURF, SCYGR8, TAF12, STT3A, LGALS9C, SAR1B, SMIM31, CCL17, OXSM, PRR23E, LAMTOR5, MYO7A, RASSF4, MUC1, MRPL33, COQ6, SCGB1D4,
SHLD1, DNAJA4, TNS3, SPNS1, DELE1, SPMIP1, SLC28A2, ADGRE2, LDAH, STK25, CTAGE8, SYS1, SDR9C7, AQP12A, FAM110A, TSPAN32, ZNF835, HAGHL, MAVS, PLA2G2F, ZNF469, SGSH, SLPI, ASIC1, DNAJC13,
INSC, CNN2, FHL5, AGO1, TEKTL1, GNAO1, ANKRD33, PLEKHG1, SCGB1D1, CTHRC1, UBE2D4, URGCP, ZC3H15, TLR2, ZNF155, HSP90B1, HIVEP2, RORA, GPRIN1, FXYD1, MOG, S100A7, ASNS, PRSS36, SLC22A24,
NYAP2, GOLGA6C, SCYGR6, CC2D1B, DNASE1L3, FAM131A, KRT75, KRTAP22-1, SPG11, LARS2, DDC, SNX8, TM4SF5, CDK5R1, GHITM, SLMAP, TGIF1, GTF2IRD1, RHOT1, CD22, PRTN3, MAP2K1, TIPIN, ZNF341, SIRPB1,
SCARA3, RAB26, TMEM39B, KRTAP10-4, CD300C, KRTAP9-9, DIO2, PLAAT2, CDK5RAP3, NKIRAS1, CEACAM18, GSDMB, ARMC1, CRIPTO3, TOR1AIP1, MYADM, DENND10, RCBTB2, CSF2RB, IFT88, TIE1, ARHGAP30, SUB1, CD200, RBM14-RBM4,
POLR2J3, PRMT5, MARCO, NELFCD, GPNMB, TBC1D26, GPRASP1, LRRC74A, ANGEL1, KLK2, TSPEAR, COL6A2, CSDE1, SSTR5, NRBP1, PLIN1, ARMCX1, RNF10, TMEM260, LIMD1, FBF1, ZG16, ZAN, VPS72, DHX8,
FCRLB, KDM4C, CTSD, SBDS, FIBIN, PRMT9, DUSP28, RTN4R, MAGEA1, SRXN1, YBX1, CRX, MAGEA2, CSAG3, PI3, ATP6V0E1, SCN8A, WWOX, RFT1, PGAM5, CATSPERG, TIPE3, OBP2A, RSAD1, RALB,
MAPK6, TTC8, RNF180, ARPIN-AP3S2, PRAMEF5, SLC9A7, PARP3, OR2T34, RYR1, PRR23D2, CPLANE2, PRAMEF15, PINX1, PVALEF, PARP9, SGK3, BOK, MRGBP, DUSP11, AQP6, IQCF5, CSF2RA, NXT1, OR8G1, KRTAP2-3,
SUMF1, GMNN, GIGYF1, LACTBL1, TSNARE1, KAT5, CSAG2, UBAP2, ZNF552, HPS5, PICALM, AP5Z1, MRLN, MCOLN1, BLOC1S1, UBE2Q1, HELQ, MRPS18C, CCND3, SGO1, TNRC6A, ZNF212, TRIM49D2, THAP8, WDR62,
REXO2, TUG1, MORC2, TEX50, AGXT2, CLCN1, FNIP1, NR5A2, NSMCE2, WASHC5, HSPBAP1, N4BP1, MORC3, LIN52, NAGLU, RRAGB, CXCR6, TAS2R42, MED28, APOA2, WDR75, PNKD, TAS2R40, TMEM140, MPZ,
FLACC1, CABP7, P2RX7, NPIPA5, EEF2, FHAD1, FAHD2B, LY96, PLBD2, CCDC43, SPATA19, MRRF, DOK3, GATD1, CT45A8, VIPR1, ARSF, AFF4, ZNF431, ZNF707, DDX56, PTBP1, OSGEP, MAPK3, KAT7,
PCDHA10, GDAP1, ARFGEF2, STON1, CDK7, TPM3, FDX2, CHMP4B, NLRP1, NPIPB6, ATP8A2, SMIM19, IQCJ, TULP4, DAG1, PGK1, CYP7A1, ZMYND12, PTAFR, NEURL2, KRTAP6-1, ANKRD22, SLC61A1, FAM47E-STBD1, ARL6IP1,
PRM2, ADGRE5, ZNF679, OLAH, AQP8, CROCC, FAM236A, LAMB4, CUL5, ZNF420, AGTRAP, CTSK, VPS16, TMEM258, FEN1, ZAR1L, KRTAP21-2, VCX2, VCX3A, MYL6B, H2BW2, TEX47, CENPE, COMMD8, COMMD4,
OR8S1, BTBD19, ZNF660, CEP15, MSANTD1, ATP6V1C1, PPCS, CNDP1, DUSP13B, DUSP13A, HPS1, CERS4, PDCD1LG2, ATXN3, ASIC3, HBG2, CD79A, SNX16, ANKRD55, IGFL1, ARHGAP9, SPINK13, FBN2, GABARAPL1, ATP5MC1,
CCDC124, LPIN2, SSU72L3, TIMM9, PQBP1, ZNF782, ISG15, HLA-E, HLA-G, CNTNAP4, CCDC80, TRAF1, CARD18, SSU72L5, PNMA6A, SLFN14, CYP11B2, SFXN1, MYDGF, OR2L13, HMGB3, ODF2, AGO3, SPIB, NSD1,
KIF15, CHGA, TCN2, UQCC6, ZNF747, HRH2, PPIL2, CCAR1, NANOS2, PIK3R3, DNAJC12, ZNF738, PRMT3, PRR5-ARHGAP8, ADM, AFG1L, DEFB1, TLDC2, FGF1, GPT, LCNL1, RHOJ, IGLL1, VXN, CACYBP,
EVC2, RBM28, LINC02560, CNN1, FAM120AOS, HTATIP2, FAM151B, PTPRF, STATH, VBP1, CLRN2, FAM174C, RNF186, MICOS10, ACOT6, SDE2, THUMPD2, HSD17B1, SERINC2, AMDHD2, SPPL3, PSG3, MCM7, ANKRD27, HABP4,
AZU1, MFF, CEP95, DESI2, KCNE1, GPRC5C, NFKBIB, BEX3, FNIP2, CLMN, TNFAIP2, CCDC69, CETN1, TMCO5A, LRRC37A3, PYCR1, OR12D1, TSSK2, ZC3HAV1, ZNF789, ELSPBP1, ZCCHC3, ABCA13, SLFNL1, LRIG3,
SYT12, STOML2, PPFIA4, IDO1, OR4D6, IKZF2, TBC1D19, LCE1B, SNRPA, SLC12A8, OR52J3, THNSL1, DYM, CASP14, DCAF10, ARL14EPL, GATA5, RASGRF2, SYT13, RTF1, IL32, CROCC2, PATE3, OR1S2, EPS8L2,
CDADC1, PIWIL2, LAMP5, GLCCI1, CNEP1R1, SPADH, MAGEA11, ADCK1, RIMS1, CXCR5, USP17L21, USP17L19, USP17L17, USP17L12, USP17L11, USP17L10, USP17L18, XCL1, ATP6V1G2, USP9Y, MYO3B, EFCAB6, IL34, THEM5, FN3K,
CCN6, IFI35, TBCK, CIPC, DYSF, PROX2, PADI4, TRIM77, ATP5F1D, PTGS2, EDC3, UBA5, ZNF74, SECTM1, SDHD, TIMM8B, UTP18, ADH7, OR52N4, MFAP4, LRRC30, OCEL1, SULT2A1, PLA2G4F, ATOH1,
ALG1L2, WFDC10A, RAB9B, OR52M1, RRAGC, BDNF, SH3TC1, COQ4, SMIM29, KRTAP19-1, TMEM17, PROK1, STX17, RPS21, MAX, TMEM144, CST1, SEC24A, USP36, NMUR1, AK8, PNPLA8, ZNF507, SSBP4, BRS3,
C1GALT1C1, PER2, SH2B3, ZNF382, ZNF529, KRTAP20-4, PPP1R2B, ATP6AP1, DEFB103B, PLCG2, COX7B2, SH3BP5, PRDX3, BIRC7, NTPCR, TBL3, CDKN1B, RC3H2, CCDC154, KRTAP5-11, TNFSF11, IYD, HNRNPA1L3, ACP3, NAT8,
HLA-A, DGAT2, H2AC11, FAAH2, RENBP, RPLP2, ATMIN, CD74, SLCO1B3, PBX1, ZNF90, COLEC11, RGS9BP, SPC25, IL22RA1, RIPPLY2, HOMER2, PTPDC1, RANBP3L, SRSF3, OPN3, KATNAL2, SNX22, WNT16, MYOCOS,
CUL9, ESM1, CIDEC, NPSR1, MYBL2, CR1L, ABCG4, NDUFAB1, KRT39, GPR160, MED30, SLN, TMEM101, WBP2NL, SAA2, MMP26, PNPLA2, APOF, MACROD2, OR4F6, DNAJC15, RPAP1, AVEN, PJA2, KLRK1,
COL1A2, LRP5, SLC5A1, NXF2, BPIFA3, LHFPL5, CFH, TRIM50, TRIM74, HTRA3, WDR47, KCNK16, HLA-DQB2, ZNF366, TOMT, SNX1, CIAO2A, SNX13, HSD11B1, MAT2B, OCM2, YME1L1, OR2M2, TOM1L1, TRIT1,
PRRG3, SLC26A1, CABLES2, NOTCH2NLB, PTGFR, CDY1B, CDY2B, TRIM56, ATF7IP2, SRPK2, C5AR1, AKT1S1, SULT6B1, DOT1L, SLC14A2, AKR1E2, UBE2Z, TMEM171, SYCP2, KCTD19, LRRC36, SLC25A41, ABRACL, SLC7A7, HERPUD2,
MRPL52, CDYL, DHX40, HPGDS, CFAP92, CHRD, OR1I1, SLC25A15, SEC61A2, CBFA2T2, ALDH1L2, LDLRAD3, GFM1, GJB5, ACCSL, PCLAF, WSCD2, NFRKB, MRPS35, ADCY2, SPATA21, NPY4R2, SYNPR, FXYD2, CCDC32,
CCL3, OR1J1, ALLC, OR10G3, RFESD, PTX4, IZUMO4, MOB3A, CT55, SMIM47, CIART, HTN3, OR6T1, OR51Q1, NYAP1, NMRK2, BNIPL, STC2, OLFM2, TMEM269, MSH2, CSF1, FASN, ETV3L, FIBCD1,
CYP4B1, AHNAK, CABLES1, VAPA, DCTN2, MYT1L, PSTPIP1, APOC4, TMEM236, XRCC3, ZFYVE21, F12, TMEM150B, ZNF441, TMEM80, LCE1A, DEFB105A, MRAS, GLI3, RPUSD2, C2CD5, RAD23A, HMOX1, LRRC69, F2RL3,
C4B, C4A, UQCRHL, SPDYE2, GPAT3, NSG2, TSEN54, CASKIN2, ADAT2, VIT, RND3, CCDC183, RFX6, RBMX2, TCL1B, EXOC6, PSME3, MTDH, HOXB1, NRAS, TIMM44, IGFBP2, TPST2, OR5M9, ANAPC7,
BEND3, GGTLC3, DDB1, OR2T3, ZNF556, PHACTR2, PTPMT1, CTSA, GLT6D1, DMGDH, WDR55, CRYBB3, UBA7, ZNF257, CDCP2, GPAT2, TOR4A, PRAMEF7, CATSPERD, OGFR, ZDHHC12, CLEC4M, LIPN, TPRN, SPTLC3,
MYF5, DDX1, BNC2, LRRC24, GZMM, OR2M7, AZIN1, AMY1C, RMDN1, CPNE3, ETFBKMT, EXOSC1, ZDHHC16, HRURF, SCLY, BFAR, SMC3, ASB2, IRF7, CHAMP1, RNASE12, RBM48, TMEM210, AFF3, AMER3,
UTP3, NDUFB8, MANSC4, OR8K5, DEFA1B, DIDO1, URB1, CEACAM16, SMIM44, MRGPRD, PRR33, CHD7, GK, SYNJ2, FOXI1, ECSCR, NDUFAF3, PDE12, RFC4, ITGB7, MCCC1, RGPD1, ETF1, SULT1A3, VSTM2B,
FBXO32, PRPF18, LINC02893, DPF2, GOSR2, LRRC39, REG3A, MTFR1L, FCHO2, PGLYRP4, SPZ1, PEX39, SIGLEC11, MC2R, ANKRD7, PRAMEF11, PRAMEF6, OTULIN-DT, LONP1, TRAPPC5, ZIM2, PEG3, RTP5, DEFB104A, IHH,
SPRYD7, TRIM6-TRIM34, RFC3, ERVV-2, ZSCAN4, NFE2L3, DEFA6, PGM2, TRIM40, NPIPB8, KIF22, ZMYM1, FCHO1, GNL1, TPGS1, MROH9, RBMY1E, HEMK2, ACTRT3, BNIP3L, UBE2Q2, SF3B2, ACTRT1, BLTP1, GADD45GIP1,
SPANXA2, STK40, IAPP, SLC13A3, TP53I13, UBE2D2, NPB, LDHD, GCGR, GLDN, UFC1, TP53AIP1, WAS, NRN1, PKN2, MBLAC2, OR2AK2, ELL, GORASP2, KIF1C-AS1, CATSPERQ, ERN1, TSNAXIP1, RANBP10, MEI1,
NANOS3, XAGE2, CFAP119, PKD1L1, MCPH1, TRIM23, ADORA2A, HSD11B2, CAMLG, ZNF814, RPS4Y2, EGFL6, RASD2, KRTAP9-8, SPINK5, TOR3A, EIF3B, COPS4, TAC3, PRICKLE3, ST14, ZNRF4, FLT1, SPDYE3, TYW1,
LHCGR, MAP4K5, MAFG, CENPH, GAPDHS, DYNLT5, OVOL3, OR2G3, SEC61A1, TMEM132A, ECRG4, NDUFS2, LNCOG, SPDYE14, OR5P2, WDR5, FZR1, PPM1D, GNG13, MACC1, FUT3, ANXA6, DNAJB1, AGGF1, MSRB1,
RGPD5, ZNF329, NAV1, TMEM156, TRAF3IP2, TUBB2A, TAF11L2, KLF9, ZNF623, PRB2, EN2, CHCHD1, HSFX3, RNASE6, DICER1, ZC3H7B, SPINK6, FTSJ3, ARRDC5, SPSB1, LYSMD3, APCDD1L, ADGRV1, EID2B, CLDN18,
MDM4, WDR4, NDUFV3, ADCY10, ZNF692, SBK3, SNRNP35, ADCK2, ZNF821, CYB561A3, ARF4, PMEL, DND1, TAC1, CCDC169, CCDC169-SOHLH2, GARIN1A, PDZD2, ETFDH, SLC25A44, NGDN, GALNT15, CYTH4, ARHGAP24, LRP10,
RGL4, GABRR1, PIDD1, RPL10L, SDF2, QRFPR, CFDP1, ITGB1, SMCO3, LY6G6C, ZDHHC9, RGS7BP, TENM3, NHLRC1, LTBP1, SPATA31H1, KLK10, UGT2A1, KRT13, POLR3GL, ANKRD34A, SNX27, GALP, TPSB2, MARVELD3,
NKX1-2, DRAM1, GSDMC, RPL22, RCAN1, MFAP3L, PLA1A, KRTAP5-2, DNAJC11, KIAA1671, SYCE2, ANKRD65, LRRC37A2, KRTAP9-2, HMGA2, LGALS4, CCDC181, SLC25A21, GNL3, KLC3, AIMP1, SH2D3C, ELOVL7, A1BG, TBX5,
EPB41L1, CTNNA1, CRKL, RNPEPL1, PPIL3, MCCC2, CLSTN3, SPINK7, GMPPB, ZNRF2, KRTAP5-10, KLKB1, CEACAM20, MAPKBP1, LCN15, NPAP1, DUSP16, CNOT7, SAC3D1, STARD3NL, SNX29, TTYH2, FAM180B, OR10A7, ZNG1A,
SERPINA2, CST4, XKR8, RNF148, MAST2, GRHL1, ZNF844, DYNLT3, C8B, DEGS1, SMYD2, CLEC19A, AOX1, PLXNA1, TAC4, AK4, HNRNPCL4, CCDC106, TAFAZZIN, CFAP157, TAPBPL, PAIP2, ASB5, TMEM135, PXDNL,
ACTL7B, LOC112694756, SHD, TBC1D28, ERVW-1, TRIM64, MEDAG, FHIP2B, MCTS2, F2RL1, INO80, PRR15, LCT, CYP27B1, DCSTAMP, UBE2U, SPEM3, RFXAP, TUBB6, JRK, TRIM13, ACTG2, TLCD4-RWDD3, VPREB3, LYPD6B,
GMEB1, IGFALS, PRAMEF20, SSX1, S100A11, YAP1, FXYD4, MSL3B, DNAI2, DCUN1D4, SYT16, GGA2, COL9A1, RERGL, ZFYVE16, UTP6, TPH2, TNN, DDX47, KRTAP10-8, ZSCAN5C, LGALS16, SLC22A12, METTL9, SLC4A8,
CDC42, ANKS3, DNAAF8, SORCS2, GNB3, TMEM209, ORM1, ORM2, CEMIP2, STH, ZNF716, MUC2, WFDC3, DNTTIP1, CXCL11, CHODL, WDR73, CDK5RAP2, MRPS26, CFHR5, SEC23A, TMEM147, AGTR1, RPS6KA1, CPNE2,
SULT1A4, TRPV2, MICAL2, PRKG1, MCCD1, ATP8B1, ZNF236, UNC45B, MRPL36, TUFT1, KBTBD8, XAGE5, GKN1, GMDS, OR6J1, POLR2G, TLCD4, SNRPE, WDR5B, SCAMP2, EI24, TNNC1, ADIG, CNRIP1, CELA3A,
LEMD3, OR2T11, TSPAN7, CATSPERT, EHBP1, SMIM11, FAM170A, SFT2D2, SPI1, NPC1, POLA1, MUC17, SRMS, ZXDC, WDR17, MARVELD1, OR4D9, STK11IP, MCTS1, NBEAL2, ZNF33A, METTL21A, HEPHL1, KCNK18, HRC,
TNFSF13B, CDR2, PIGC, PAPPA2, RRP9, OR2H1, OR11A1, RAPGEFL1, HTR6, LBHD2, CCL7, ZBTB10, MYMK, CRYBA4, FNDC10, CCT6B, OR10J4, RXRA, MCIDAS, RIPK2, EPPK1, PDCL3, IKBKG, UROC1, GDPD2,
CCDC200, EMID1, MROH2A, RARB, COX14, PLPP6, FHIP2A, TMEM174, MYBPC1, TLCD5, TPRX2, PRR5, LDLRAD2, ZFHX3, DBNL, OR51A2, KCTD2, MVD, SMOC2, TIRAP, ZNF713, SCART1, ARHGEF3, FKBP9, SLK,
LRRC55, BIRC3, FFAR3, LRRC53, PRMT8, INTS2, SAXO4, CDPF1, LRRC9, PRRT1B, SLC9B1, PIGO, HRH4, POTEI, ADAM30, TXNL1, NEDD9, FAM90A17, FAM90A16, FAM90A9, FAM90A15, FAM90A20, FAM90A5, FAM90A13, FAM90A8,
FAM90A18, FAM90A14, FAM90A3, NEDD4L, CXCR1, PPP1R1C, CCDC27, PPARD, ALG5, LYPLA1, RBL1, CD163L1, DHX36, FNDC11, GOLGA3, CEACAM7, PNMA8A, YPEL4, SFTPA2, FEZ2, HENMT1, ZNF800, PHF20L1, GAA, ZFYVE26,
VPS35, ORC6, LEPROT, KLF3, PLD3, HOXA11, PABPN1, CPNE4, WASHC2A, WASHC2C, ITGA7, SBNO1, TSR3, GNPTG, PMEPA1, MARCHF8, NPTN, SLC8B1, RAB3GAP2, ZFP91, LPXN, ARMCX5-GPRASP2, SLC25A33, LNPK, RGS1,
ZNF207, HNRNPA3, POU5F1B, RNF185, SIRT1

Link: https://ncbi.nlm.nih.gov/gene/7391
